Organism: Homo sapiens
Source: Enrichr library Jensen COMPARTMENTS
Set type: proteins located in a subcellular compartment
Resource: http://compartments.jensenlab.org/

Genes (12):
OPRK1, OPRM1, HTR2A, LYZ, DRD2, HTR7, DRD3, ADRB2, ADORA2A, DRD1, OPRD1, TSEN54

Gene list: G-protein coupled receptor homodimeric complex
